Disease: hyperparathyroidism
Species: Mus musculus
Database: Alliance of Genome Resources disease annotations
Description: A parathyroid gland disease characterized by an overactivity of the parathyroid glands, leading to an excess of parathyroid hormone in the body.
Identifier: DOID:13543
Parent terms: is a parathyroid gland disease
Child terms with annotated genes: primary hyperparathyroidism (4); secondary hyperparathyroidism (11)
Evidence codes: IEA electronic annotation; TAS traceable author statement

Associated genes (6):
- Casr (calcium-sensing receptor): implicated, TAS (Casr<BCH011>) PMID:22527485; TAS (Casr<BCH002>) PMID:22527485; TAS (Casr<BCH013>) PMID:22527485; 3 more | implicated via orthology, IEA based on CASR (Hsa)
- Cdc73 (cell division cycle 73, Paf1/RNA polymerase II complex component): implicated, TAS (Cdc73<Gt(RRE190)Byg>) PMID:28288139; TAS (Cdc73<tm1Btt>) PMID:28288139 | implicated via orthology, IEA based on CDC73 (Hsa)
- Gcm2 (glial cells missing homolog 2): implicated via orthology, IEA based on GCM2 (Hsa)
- Men1 (multiple endocrine neoplasia 1): implicated via orthology, IEA based on MEN1 (Hsa) | implicated, TAS (Men1<tm1Zqw>) PMID:12819299
- Myc (Myc proto-oncogene, bHLH transcription factor): marker via orthology, IEA based on MYC (Hsa)
- Trpv6 (transient receptor potential cation channel, subfamily V, member 6): implicated via orthology, IEA based on TRPV6 (Hsa)

Further genes annotated to more specific terms (12):
- Abcg2 (ATP binding cassette subfamily G member 2 (Junior blood group))
- Ccnd1 (cyclin D1)
- Eng (endoglin)
- Kl (klotho)
- Mir30e (microRNA 30e)
- Pin1 (peptidyl-prolyl cis/trans isomerase, NIMA-interacting 1)
- Pin1rt1 (peptidyl-prolyl cis/trans isomerase, NIMA-interacting 1, retrogene 1)
- Ptger2 (prostaglandin E receptor 2 (subtype EP2))
- Ptgs2 (prostaglandin-endoperoxide synthase 2)
- Pth (parathyroid hormone)
- Tnfrsf11b (tumor necrosis factor receptor superfamily, member 11b (osteoprotegerin))
- Vdr (vitamin D (1,25-dihydroxyvitamin D3) receptor)
